chemical compound accumulation: decreased (oleic acid)
Saccharomyces cerevisiae S288C, Saccharomyces Genome Database phenotype annotations

Parent terms: is a chemical compound accumulation: decreased

Genes whose perturbation gives this phenotype (4):
- RRI1 (COP9 signalosome catalytic subunit RRI1): null, classical genetics, reduced quantity of oleic acid PMID:32077151
- OLE1 (stearoyl-CoA 9-desaturase): null, classical genetics, YEPD media supplemented with palmitoleic acid PMID:2674136
- YPR147C (bifunctional triacylglycerol lipase/ester hydrolase): null, classical genetics PMID:29491250
- CSN9 (Csn9p): null, classical genetics, reduced quantity of oleic acid PMID:32077151
